Gene list: KARPAS-45 (part 1 of 3)
Species: Homo sapiens
Database: Harmonizome dataset COSMIC Cell Line Gene Mutation Profiles
Description: disease: leukemia, T cell (Cell Line Ontology, CLO_0007067)
Set type: cell line
Association: gene-cell line associations by mutation of gene in cell line
Measurement: gene mutation by data aggregation

Genes (6293):
UGGT2, H3-3B, ATP6V1A, JAKMIP1, ADAD1, CHMP7, NOTCH3, PPL, NEK5, MAT1A, HNRNPAB, PLCL1, ITFG1, LIPH, JSRP1, UBASH3A, NHSL3, DTX3L, PRKCD, CAPN12, ZDHHC6, ADCY9, PRPF39, NEXN, SNAP91,
BICC1, MED22, PSMC3, SLC25A18, WASHC3, EVPL, TRPS1, ZNF236, ABLIM2, MXRA8, CABYR, MYO5B, SRCAP, C1R, PCDHA10, FLOT1, ANXA9, ETFA, ROCK2, CLGN, EMD, TRAPPC6A, RGS6, ADCY5, ABCG1,
SETD5, UTP23, KCTD7, PAX9, SLC30A3, FAM187A, RUNDC3B, ZNF623, ERF, YIF1A, PAX4, PACS1, CCL25, LRRC7, CLDN9, CSRNP1, HAO2, PDLIM5, EXOC1, VPS37B, MYOF, NAIF1, BTBD2, PTCHD4, DHX16,
GRM7, KIF5B, SMARCB1, PIEZO1, CNPY4, PAXIP1, DSE, ZNF124, XPA, MAGI2, RBM5, ZIC3, CLCNKB, MRPL37, MIA2, DENND11, REV3L, C1QA, SSTR5, USP34, SPAG16, HECW2, EPRS1, AFMID, ELAVL2,
MARVELD3, ACAT2, NDOR1, CACNA1A, EML3, RPA1, KPNA7, DCTPP1, KLHDC7A, SLC22A10, GPRC6A, TRIM24, EIF4G3, PKP4, ZBTB45, RPL31, OSBPL2, OBSCN, ISYNA1, MGA, OR10G8, SNRNP70, JCAD, SLC16A9, ZNF564,
TUBGCP4, TNXB, UMODL1, DNAH2, EPHB2, P4HTM, DENND4B, SLFN5, TRIM8, HERC1, RAB5C, KMT5C, PKP1, CLCN7, PI16, NCAM1, POU2AF1, KLHL30, HGS, OTX2, RBMX, XRN1, CCNA2, ZNF213, KRTAP13-1,
TMX1, COPS9, TOP2A, CXCR5, MAPT, FZD2, CYB561D2, DENND1C, NAA15, TNFRSF25, TOX3, ZDHHC12, KRTDAP, ZNF646, CASR, SESN3, BIRC2, LRRIQ4, RAD23A, PTGFR, ZSCAN5A, OPLAH, ABCC2, PRRC2C, GABRB2,
AGTR2, KLHL1, ZCCHC14, KCNQ3, PAPSS2, ANKS3, ERBB4, PTCHD3, FBN1, CCBE1, SHKBP1, MAGEF1, OR9G1, ZNF331, TC2N, FABP6, RXRB, GATAD2A, HAGH, MPST, ZNF568, SH3BP5, DYNC2H1, FLT4, NCOA6,
STON2, SPATA31D1, MYCT1, GRWD1, SERPIND1, ABCG2, GADD45G, TRPA1, GPATCH8, CIAO2B, EWSR1, TBX2, SPG7, CCDC28B, TCF7L1, CX3CR1, ACAD9, MIB1, MAP3K14, LASP1, NIN, TBC1D2B, COL18A1, RBL1, ERLEC1,
VWCE, CD163L1, TDRD3, TPTE2, ABCA6, TNRC6A, FN3K, ZSWIM6, RRM2, ZBP1, HS3ST1, SCNN1G, SEPSECS, HSPA4, CENPL, STOM, NADK, SEL1L, UNC79, MYO7B, DUSP2, ALKBH8, SERPINA1, PGAP3, MDM4,
NLK, MDC1, RIT1, SLC28A1, TTLL10, FMO3, PCDHB3, ASPHD1, AHCY, FAM47B, CCDC69, SPECC1L, PDZD7, VPS37A, ANKEF1, SLMAP, MYH9, IL12RB1, CNPY2, ZNF629, MPL, LTF, FAM13B, ZNF211, KCNK15,
TJP3, ZNF669, DRG2, C1RL, G3BP2, SH3RF3, MYO6, TNRC6B, PPP2R2C, TRAPPC3, PPP2R5D, DTHD1, AMDHD2, KSR2, P2RX3, MTREX, KLHDC1, CKMT1A, TTC3, PSMB4, DOCK7, SGTA, SLC2A4, POGZ, CLUH,
CORO7, FOXA2, PLA2G4A, GREB1, MAP4K5, SP7, MBD3, DEPDC5, B4GALT6, IGSF21, ZBTB8A, RFT1, YIPF7, IARS1, ZMYM3, TTBK2, STAC, MUC17, MUC4, CDH8, ATP2A3, LTA4H, FZD4, LRWD1, ARHGAP26,
HERPUD1, RPS6KA5, CD180, MGRN1, ROPN1L, ZFYVE16, LAP3, SUN2, B3GNT5, PNPLA5, NUS1, TSPYL5, AMY2B, SELENOF, MAB21L2, PCDHA6, RAB3A, ABI3BP, FBXL8, PPIL6, NR3C1, MYH6, PAWR, MPV17L2, SLC35E2B,
PLA2G6, SLC50A1, THRAP3, CSKMT, APP, CD79B, PCMTD2, EPHX3, ATP10A, ARFGEF2, ADAM28, THSD1, HDAC5, ARL11, RRBP1, HACD3, KLK5, SCARB1, NRG2, TMEM129, KIF18A, FRMD6, ZNF585B, DNMT3L, ARHGEF26,
NPL, MYH2, HEY1, KRT73, ARHGAP20, FNDC7, MED12, CNTNAP3, INTS6L, RIMS1, ASL, UNK, ZNF77, USP37, SLC44A2, FIZ1, RIN2, ITPKA, PGM1, ZBED4, CIAO3, PA2G4, KDM6B, ZNF208, ICAM5,
ZNF44, ANKRD53, CARD11, TUBB4B, MAP3K6, CIT, ENGASE, PKM, HSPA9, ZNF546, EP400, KIF1A, MBTPS2, MUS81, RWDD4, KIR3DL1, KRT33A, ST8SIA1, KRTAP10-11, MYL5, GATAD2B, OTX1, PALS1, ASRGL1, RXRA,
ARMC6, RPL26L1, MTMR10, KCNK3, BDP1, RBM28, RPS6KL1, KRT10-AS1, FKBP2, AKR1B15, NAALADL1, ELOA, TCN1, TSHZ1, LAG3, MIDN, SLC9A1, LRGUK, CDKL3, NEU1, CCDC136, CARMIL2, PCDHGA7, ZNF486, HECW1,
NPHP4, VPS35, ADAP2, PEX16, TMEM8B, NKX6-3, ELP1, DVL1, TUBGCP2, IWS1, HIPK4, MYH4, ATP8B3, WNT8B, POC1B, NME1-NME2, STC1, SORBS3, RTN4R, DGCR2, CSGALNACT1, SORBS2, CDC42BPB, CUL1, DNM2,
USH1C, TRIP12, DNASE1, KTN1, ACO2, IQSEC1, VSIG10L, CSMD2, THSD4, SHMT2, ESRRA, VIPR1, COMP, PCDHGB3, PRRC2A, TLL2, TMEM120B, TFAP4, ARHGAP17, ISLR2, ADAMTS10, RGL4, ADAMTS15, SLC5A1, ICA1L,
LRRC8D, WDR27, ELAC2, ZCCHC17, PPARA, PPP1R13B, CXCR1, MECR, TMEM209, ZNF431, ADAD2, ENPP2, TAF4, RGS12, LINGO1, EDEM3, LZTFL1, ITGBL1, CYB5D2, IGFBP4, SPO11, CCDC158, FAM90A20, ASPM, ABCC8,
ATAD2, NLRP9, ALKBH5, KCND2, PIGX, SAMD9, C2CD2L, SLCO1C1, GDA, SLITRK4, OSBPL3, PRR22, KIF2C, GALNT3, FUZ, RABGGTA, EYA1, ERCC6, AAAS, TFCP2L1, DSG2, METTL1, VPS41, DPH1, SYBU,
EPHB1, FCGBP, ZMYND8, CREBBP, STYXL2, GPR50, LAMB1, PTPN12, KANK1, IFT56, MLST8, ZNF618, CUL7, MEI1, TGM2, CCDC137, MMUT, GPR183, NKD1, ZNF687, DHRS9, SLC31A1, QRSL1, BCOR, TPTE,
ZFR2, RAB27A, MED1, ASS1, SH3TC1, FAABTP, KLF10, CNGA4, CGNL1, GMEB2, FAM135B, FZD9, RAB11FIP5, SH3BP4, GBE1, CFTR, SOCS1, VRK3, MALT1, ZNF304, CAPN2, RFX4, GNAQ, SNRNP200, OCIAD2,
TTPA, TSKS, AFF3, DENND4A, ZNF705G, SLAMF1, CPT1C, ARRDC5, ORC5, FZR1, NHERF1, UBE2R2, SHPK, IRF3, RUNX2, PPP6R2, OR1L1, LARGE2, MRS2, FNIP1, CFHR5, MAGEB17, UBE2J1, COL9A2, SLC25A39,
FILIP1, HDAC10, PPP4R2, DENND6B, TNRC6C, DMRT3, ARHGAP10, PUSL1, ZNF385D, ADAM30, VPS33A, SGCD, TXNDC15, PMM2, HES4, SCG2, ZNF300, CCDC87, PCDHA8, OBSL1, TUBGCP6, TOMM40, CD8A, ZNF860, SGCZ,
PRKG2, U2SURP, FUBP3, MRPL52, CADM2, UBAP2L, ALPK2, CHRNB1, AMPD2, GAS2L2, ASPHD2, SPATA16, HTR3D, HSP90AB1, SMG9, TLR2, HAMP, HRNR, PLEKHG7, ZKSCAN5, PPM1J, H1-3, FAM171A1, DCP2, USHBP1,
KMT2C, SBK1, GRAMD4, PITPNC1, SLC4A7, COL6A3, EVI2A, SLITRK3, DDX51, TIPE2, ADAM10, GLOD5, VIRMA, FBXL18, TF, RASEF, IFI6, ACTG2, SYNGAP1, SALL4, KLHL14, ACACB, P2RX2, DOP1B, FBH1,
ATP11C, SETD1A, ATP1A4, FAM124B, GCN1, OR2AG2, LAPTM4B, FBXO24, COASY, TRIM5, BTBD7, SLC25A38, TNFRSF8, GADL1, AGPAT5, OR2T12, DCLK3, SYT5, LHX9, HIP1, STK4, XPO7, ZNF274, DNAH1, HNRNPLL,
LYN, ABHD3, HTT, DAB2IP, MDH2, TRPC5, CCAR1, AGL, PER1, BMP5, PRPF31, BCAT2, MBP, CIMIP2A, RALGAPA1, BCAP29, HELQ, ADIPOQ, PLEKHA3, NPAT, L3MBTL4, HNRNPK, MSGN1, CCDC40, SEC23IP,
CLNK, TAS2R7, VDAC1, AGAP3, ANGPTL7, SLC16A5, MTERF4, TSHR, OR8H1, EIF5B, RASGEF1B, B9D1, CCDC27, FAM91A1, SHC1, DSCAML1, SCARB2, TRAPPC4, PLEKHN1, ACVRL1, ARL5C, PKN2, BLM, FAM120B, GPRIN3,
PRDM11, MRGPRX2, RAVER2, KTI12, ZNF17, TRIP11, SNN, MDGA2, TBCCD1, IQCF6, SAMD10, MPHOSPH8, ATP8B4, PPP1R9A, LRRC8A, ELL, MGAT5B, GABRA5, TMPO, ATAD3C, EEF1DP1, RHPN1, LRRC71, FAM111A, FBXW5,
NDST4, MORC3, ZNF788P, BRIP1, KIF2A, TBX22, CPA5, AP1M2, RPL9, ONECUT1, TRAF4, SDCBP, ZBTB1, TOB1, CDC50A, TXNRD1, RUNDC1, CELSR2, ARMC5, ECEL1, MMS22L, SPATA31D4, ITPRID2, FMN2, FURIN,
COL21A1, CUL5, CDHR5, ZNF436, NID2, ZNF574, MYL1, ABCA2, NKX2-4, SBNO1, PDE8A, GTPBP3, AGBL4, INA, TCTN2, SYN2, SIDT1, CYP1A2, CD79A, ADAMTS16, ARID2, CACNG8, FBXO3, CATSPERB, RAB25,
ZNF74, DOT1L, KRI1, CSH1, INHBE, SHROOM1, SLK, SH2B1, CREB3L2, TCP10L2, IRF9, USP17L2, KRT23, OPN1MW, HPX, RHBDL1, MASP1, FBXW10B, NFX1, RRP36, SIK2, SDK2, SRRT, CUX2, ZNF101,
HK3, PBX1, NFRKB, ENTR1, PCED1A, GABBR1, CIMAP1A, ABHD16B, CD300LD, CPNE7, AXIN1, PSMC3IP, GORASP1, HSD17B12, CD4, LANCL2, SPATA18, ZNF251, CACNG2, FUNDC1, PCDHB10, MUSTN1, ATP13A3, ASIC1, PCNT,
ITGAX, THSD7B, VWDE, SHISA5, GLS, MTDH, CYP11A1, ATP13A1, APRT, PTBP1, FKBP11, TMEM150A, COL26A1, AEBP1, BCO2, SOD2, AARS1, SNX13, CHRNA6, DHX57, PTPRF, SCARA5, CAMK2D, ADGRG1, H4C6,
RHOBTB1, CEP295, NAV3, ADAMTS1, GNL1, BRF1, ATG16L2, PGAM4, NAPSA, ARHGAP45, H4C4, ADRA2A, GIGYF1, POLQ, KLF6, PLEKHM1, NDST2, FECH, MAPK8IP3, ASB1, ANO6, HTRA3, RAB7A, STIM2, TMEM59L,
ZFYVE9, LY6G5B, TPD52, LZTR1, FYN, PLTP, KLHDC8B, SLC6A11, SGSM1, GRXCR2, PTPRC, EEF1AKMT1, MAK16, PTPN22, PGM3, KLHL21, C1QTNF1, ERAP2, SLC9A2, IL6ST, MYO18A, ESCO1, ANKRD24, LY6G6F, EIF4G1,
ZNF106, UPK1A, NMU, OR10G4, SLC35E2A, ATXN7, ATAD1, TRPC3, GGNBP2, REEP3, APOB, DLG2, PSMD13, ZNF518A, ENO2, CSTB, PDE3A, EHBP1, TDRD1, SRL, COX6A1P2, DIRAS3, TLK2, ITGAV, UHMK1,
RXFP2, ZNF628, RSPH6A, LRRC43, SLC6A1, HOOK2, EMID1, BCAR3, PRRT2, HOXA3, LONP2, KIT, SIPA1L1, CBFA2T2, FLNA, PLD1, TET1, PYCR1, GPS2, GIMAP6, DRC11, ZSCAN25, H2BC18, NFIX, CEP120,
NAP1L3, UBXN11, MYOCD, MYO15A, ELOA2, ZNF829, ARNT2, ZDHHC9, KLHL40, POLG, MSLNL, DHH, RB1CC1, SAP30BP, BRPF3, C20orf204, QRICH2, CYP26B1, TIA1, CCSER2, PTH1R, PCDHA12, FRMPD1, VIP, PPP2R1B,
EMC3, SNU13, TMEM219, KCNJ12, CACNA1C, CIMAP1B, EXOC2, CARD8, CADPS, POU2F3, POU1F1, HIC2, ESRRB, AP4B1, TVP23C, FGFR4, ADRA2B, TMEM74, BMP8B, ATXN1, TMEM161A, TAP1, MEPCE, TUBB6, YDJC,
PDLIM4, VWA2, IPO11, PCDHGB2, SEPTIN1, DYNC1I2, UBXN6, WDR11, GYG1, FAM153B, LAMC2, HMX2, GFAP, PRDM4, CYP4F3, SLC12A6, UST, DOCK4, CNGB1, IKZF5, SERPINA11, COX10, PANK4, SLC6A2, RDX,
TTC16, HS6ST1, KIAA1614, CDC42BPG, ZNF319, TH, ADAM15, RAB11FIP4, WRAP73, ABCC11, ALKBH7, OR2AP1, CDC42EP2, HSP90AA1, CDC37L1, TMEM94, SIPA1L2, XYLT2, BSDC1, ZNF224, SLC26A10P, CC2D2B, PRKAG1, RTEL1, B4GALT7,
ZFP30, ZNF169, DOCK11, ST14, NINJ1, ARHGEF16, RASSF4, APOL6, IQCE, IRAG2, PNPLA7, CHRDL2, DYNLT5, GSR, ZNF470, FIGN, MOCOS, ACTRT2, TTC22, AADACL4, SECISBP2L, REM1, PPP1CC, S100B, MSH4,
PMF1, AMZ1, PLXNB2, TCP11, FBXL14, EZH2, GRM8, USP32, PLEKHH1, MRPS10, MTUS1, ZNF3, BRINP2, PDE4A, SLC22A6, CMAHP, SVEP1, USP2, PLEKHA5, NUP85, ZNF382, HDAC7, SLC37A1, SLC39A13, GPR12,
ATP10D, ZNF793, IRGC, PPEF2, OR52N4, BNIPL, DYNC1LI2, ZNF384, KRT1, C2, EPN2, MAN2B1, CTNS, TBC1D3P2, ANKZF1, IKZF3, HMCN1, RPN1, HOXA6, ST8SIA3, COL6A2, GPR158, SLC5A10, HS3ST5, MPZ,
DLK2, PLD3, SIRT2, COL16A1, SEZ6L, EFEMP2, PCDHGA11, MTSS1, NYX, THBS1, USP5, U2AF1, UBXN7, SMCHD1, ZNF839, CHD4, CCDC83, IDO1, OPN1SW, IFITM2, EPB41L4B, PCNX3, HGF, APOH, ZSWIM4,
MON2, TSSC4, TNC, KANSL1, PIK3R5, MAFG, VPS13B, UBA5, LRRN2, CLCA2, MARS2, POPDC2, HMG20B, ANKRD36C, HRH3, WIPI1, CLOCK, SLC39A4, SPOCK2, PDE1C, HPCA, CHRNE, LINGO2, PRKN, GALNT5,
TMEM161B, MRPL12, TGM6, LARGE1, GALR3, WDFY4, SSC4D, KIF21B, L3MBTL2, UBC, DNAAF5, PARVA, CCR6, RAPSN, DCLRE1A, SEC14L5, ADAMTSL1, FBXL20, BCAS1, TMPPE, GANAB, KRT80, APOL5, DDB1, COL7A1,
PCSK6, POLR2E, GLB1L3, RABEP1, DSG4, CNOT4, UNC45B, OR2T1, FANCI, CACNA1E, PCDH20, PPM1N, AUH, SIM2, GNB3, LSAMP, RYR2, BAZ2A, PXDNL, NEDD4L, CEP192, PRODH, NR3C2, USP8, CAND1,
PARN, CARD10, CACNA1I, CDKN2A, SHCBP1L, IL17F, RPL36AL, SLC8A2, CD200R1, TRIM42, ATXN2, DMWD, CACHD1, ZNF160, COL6A1, RBM25, CRACD, GATD1, YARS1, PI4KA, GMIP, SLC45A1, ELFN2, ZGPAT, EPDR1,
FAM161B, EXTL1, FARSA, SLFN12, CARNS1, ASAH2, RBM14, POLH, TAF6, GABARAPL2, MEGF6, ATP10B, CCK, VASN, WNT1, RPRD1A, IER5L, RSPO4, PPFIBP2, AACS, GLT6D1, ARHGEF1, CCIN, SRPK3, CYP20A1,
DGUOK, RAD50, KIAA1191, FLVCR1, HIPK2, DSTYK, NANS, KATNB1, CNTNAP2, WDR33, PKLR, CDCA7L, ZNF451, NOL10, ARPC2, CCDC116, DNAJC11, FAM3C, TMEM200A, TFPI, USP22, SNX7, PMS1, ETV6, LMOD3,
IGSF10, TROAP, EXOC3L2, KIFC2, NALF1, RNMT, LCN6, SNIP1, ZNF418, ANKHD1, ZDHHC17, FREM2, CNP, GAL3ST3, PRCD, ITM2C, WNT7B, GTSE1, CALR, SP140L, ECHS1, PRR3, DECR2, RAD51D, CDC42BPA,
GCC2, LRATD1, PCDHGA9, TSC2, IGF2R, TTC39C, DGKZ, TMEM79, MED23, PAH, KLHL24, POP7, LDB2, MYH15, ALDH18A1, ATP6V0D1, SKI, ALDH3B2, BSPRY, RALBP1, GOLGB1, CIP2A, POLR1B, ZDBF2, PMEL,
BZW1, UNC5C, PPP3CC, KNDC1, ATOH1, ZNF132, AP5Z1, NOXO1, ZNF609, SLC4A10, CPAP, SLC35F1, CDK6, ERC1, IGDCC3, MYO1B, FMN1, NKX2-1, KIF7, PRRC2B, TARBP1, AHNAK, SP100, XIRP1, RCN3,
ADORA3, SLC12A4, CDK11B, CORO1A, TOX4, ANAPC16, SLC44A5, HASPIN, PGS1, ZW10, BAHD1, GPR6, DUOX1, HOXC9, ZBTB7A, HELZ2, CLPTM1, CTSW, MOV10L1, OBI1, SUSD2, SPEN, PATJ, ARSI, TSGA10,
MAP3K11, CALN1, UVRAG, RFX5, SKOR1, WDR91, CENPC, ADRA2C, CD6, IDE, LTBR, NFIC, F8, SGF29, GNAO1, DDX39A, ZNF875, SIM1, PIEZO2, DLL4, APOA2, ICAM1, MAX, ADAM32, PATZ1,
SLC25A17, DEFB124, LTBP3, ANKH, ZNF837, MYLK2, GPR45, SLC18A1, ZNF598, CENPB, POLDIP3, SLC45A2, CLK2, GGT1, DHX32, PTPN1, DRAM1, BLTP3A, GPRC5A, CKAP2, ZDHHC2, RERGL, CDC50B, THBS4, XPNPEP2,
SNRNP48, SLC15A5, WDFY3, SH3BGR, KCNMB2, RBM38, MS4A1, PLCD1, EGFR, OLIG2, ERAL1, KLHDC7B, SLC22A14, NBPF3, TULP4, LMAN2, ZNF878, LRRTM3, ERLIN1, ITGA7, NFS1, PSMB11, TBKBP1, EFNA5, MRPL38,
STOML1, PSD3, GTF2I, PPP1R26, RSRC1, PHF20L1, FOXR2, CFAP46, CD2, SCP2, TOGARAM1, ELAPOR2, MYH7, CCT7, PRSS22, RIOK3, PLIN4, LARS1, SHD, ABCC4, NLRP4, ZNF571, LAMTOR2, CYRIA, ZNF786,
MAPRE1, DHX8, HEXD, SERPINF2, PRKACB, AKR7A3, FBXL2, WDR53, SGO2, ZNF777, ADAM22, ZFPM1, SSH2, CDK9, PRSS8, CDSN, RAD9A, ECI1, ABCC6, OR2L13, ULK4, GTF3C2, LRRC14, ATG2A, NFAT5,
RNF4, PIN1, SYNPR, GSPT2, TCEANC, ZBTB7B, FCER1A, DSG1, PTGES2, RAD51AP1, MAP2, GPBP1, TM9SF1, OR2AK2, INF2, RDH12, RFPL3, ME3, DLGAP4, B3GAT2, LCA5L, RTL5, RANGAP1, LPCAT4, PCDHB1,
ZNF729, TNPO2, RPL5, RAPGEF6, EML5, SLC16A4, ARL5A, PRR7, INPP5F, NEB, GPR17, PIGS, MPP2, FCSK, CWH43, TUBB1, MARK2, FBXO10, KMT5B, ATG4D, DKKL1, GPSM1, CEMIP2, CLPP, MYBBP1A,
SLC22A4, SCD, HSPG2, PLAAT2, CWC25, IFFO1, ARHGEF15, RACGAP1, KLHL9, LRAT, AP5M1, ESCO2, PINX1, TEKTL1, EIF5, LRP1, SOHLH2, GLYATL1, CLSTN2, PLEC, ANKRD31, TAS2R46, PRAM1, CTIF, CLCNKA,
CDC73, B3GNT6, NFIB, SLC27A2, PRAMEF12, SYNGR4, JKAMP, PDPR, OR5H14, JMJD7-PLA2G4B, KRT6A, SSRP1, IFT172, RGPD2, PTPRM, C1S, PRKCE, PSMA3, ITPR2, GPER1, SLC8B1, CBR3, NELFA, DPF1, EIF2B5,
SLC11A1, CCDC71, CENPE, ZNF347, SYNM, ATP12A, BAX, PTX3, KCNU1, TSPAN14, SEMA4A, NCAPH, SAP18, POLE, TFIP11, NRXN2, KCNA10, NLRP3, KIR2DL3, FBXW9, USP40, ASB4, TNS3, NBR2, CSNK1G2,
PLOD3, SPATA20, ATG13, MYH1, TMCO4, FSTL1, EPN3, PIF1, TENM2, ARC, KCNJ4, TENT4B, DUS2, CFH, STAM2, ZFR, MTSS2, NOSIP, TRMT9B, SLC4A9, IFRD2, HSD17B11, DDX10, FAM184B, AMER1,
CCDC78, ZNF764, SKIL, CNOT2, TUBG1, GPR137, PXDN, WAC, GATA6, GJC1, ZNF652, CHD6, NCK2, MMRN2, B3GNT3, FAM133A, COX4I2, IGF1R, MYO9B, WDR24, TRPC7, RBBP9, ZNF615, KLHL3, KIF11,
CFB, CCDC127, SCAF8, SHISA3, LRRTM1, YTHDF2, ROBO1, FBN3, UHRF1, ZNF880, LIFR, POFUT2, ZC3H12C, PRORP, ZNF526, TMPRSS5, WDR1, CCDC144A, TEAD3, SLCO1B3, MAST3, HHIP, ECE2, MAPK11, KIDINS220,
TMEM177, PTPA, INO80D, DPAGT1, CEP164, HDAC9, PLA2G12B, NBAS, MGAT4B, PEDS1-UBE2V1, IGSF9, MPI, RAF1, MYB, MKX, SH2D6, ITPRIPL1, ZNF292, SLC2A6, DLX1, ACTB, IQCC, NUCB2, LDB1, PLPPR2,
GINS1, IL1RAP, RABEP2, LZTS2, ANKLE1, NEURL4, RELA, FGD4, GZF1, SAMD15, ROGDI, COL4A1, PWP2, PPFIA3, ZNF420, DFFB, NFATC4, ETV5, N4BP3, GABRG3, BRD4, TMPRSS11B, TRPV5, CNTN1, PLCB2,
CTTNBP2, DNAJC30, RASSF6, ADSL, CCNK, DENND1A, YPEL4, SEMA3B, ANKS1A, RPAIN, ZNF605, SNAPC4, AMH, CD5L, LCMT2, RNF157, CSNK1D, TRHR, KIAA1217, TSPAN33, EML2, CUX1, FAM20B, RABGAP1L, IGDCC4,
NMRAL1, PPFIA1, MYH11, PCED1B, ACP4, TMEM62, UPP1, ADCY10, XAB2, RLF, PITPNA, ACY3, FAM76B, PHKB, DCP1A, ATP7B, NAP1L2, PCBP2, OR8J1, SACK1H, KSR1, MTERF3, ACSM5, EXOSC10, MLLT10,
LTA, ZNF419, CUEDC2, ARHGAP24, PTPN21, KCNK1, WDR18, GPR37, FIBCD1, BRD7, PRDX2, STARD7, PPP1R15A, CAMKK1, RARS1, JMJD1C, HBQ1, ZNF524, HELT, EXPH5, MIPEP, VAV1, ANKS1B, MVP, DRD5,
PPIL2, MRPS18C, PSMB10, RASGRP1, ITGB2, TASP1, GALR1, CLEC18B, SLC4A4, HERPUD2, DIS3L2, OPRL1, IL17C, TNS4, MTCH2, ACBD3, SRSF3, FCGRT, CARD14, C5AR2, PDCL3, HNF4G, OR4F6, ASIC2, HEXIM1,
MOV10, EGR1, PSEN1, RGS14, HPRT1, EME2, ANKRD30BL, ADGRG3, FGFR1, EHF, GTF3C3, TMPRSS15, SRRM4, ATP1A3, HMMR, PDE4C, EIF3L, RPL37, CPSF2, MUC12, AFG1L, CATSPER4, HSDL2, AFAP1, SKA3,
ZNF638, FN1, IBTK, MTMR8, NUP153, COPS8, AGTPBP1, SH3GLB2, UBTD1, CBL, ZNF567, PDIK1L, ZNF667, JMJD6, GUF1, SIAE, SEMA6C, IKZF1, EOMES, TRIOBP, EFCAB5, CADPS2, ANKRD11, RHCE, PROM1,
PLXND1, H2AZP2, TLR3, KIAA0232, NRIP3, CPPED1, PRDM1, SLC24A4, LHX5, OTOG, PRDM16, STAT5B, ADGRV1, GJD2, MPDU1, PRDM12, OR4M1, UPK2, PCM1, VPS26B, SUGP1, IP6K1, NPY1R, CASC3, SLC12A3,
MYBPH, FGD1, COL20A1, ZFP42, C1QTNF9, MAPK4, CEP72, RPS6KC1, ALKBH4, FOCAD, SELENBP1, ITGB3, ATP6V1H, MAP3K3, WBP2NL, ADGRL4, NEMF, PDZD4, ATP2B4, HIC1, DNAH10, DPYSL5, ATP13A5, GAPDH, GDPD2,
APC2, RGS22, CPB1, ZNF174, PPP1CA, CREG1, ZFHX4, PCDHGA5, MRGPRD, PAFAH2, PCBP4, RNF133, TEKT1, LRRC45, B4GALNT2, RTL9, PSG3, C8A, PIDD1, OR5B21, TBC1D4, TGOLN2, PAPLN, CAPN13, SAMM50,
PLXNA2, ENO3, MCAT, IGF2BP1, SEL1L3, PDE6A, HOXA5, TOP2B, SH3PXD2A, DDX41, SACS, PXK, NUP210L, TATDN2, OFCC1, IL7R, LRCH4, FSD1, ZSCAN32, OR7E5P, GSDMA, RNF151, ABCD3, CELF6, RBM6
